# schizoaffective disorder

Organism: Mus musculus
Source: Rat Genome Database disease ontology annotations
Evidence codes: IAGP association of genotype and phenotype

A psychotic disorder that is characterized by recurring episodes of mood fluctuations and a loss of contact with reality.

Genes annotated directly (1):
- Gria1 (glutamate receptor, ionotropic, AMPA1 (alpha 1)): IAGP from MouseDO

Identifier: DOID:5418
Synonyms: schizoaffective disorders
Parent terms: is a psychotic disorder; is a Psychotic Affective Disorders
